ZNF596 (zinc finger protein 596)
Homo sapiens, ChEA3 tissue library, liver

Content: genes co-expressed with the factor in samples of this tissue

Co-expressed genes (300):
REP15, GLUD1P2, RP11-495P10.10, MISFA, ADIPOQ, RAB40AL, AC144568.4, SPDYE18, FAM184B, RP11-104G3.2, FAM238B, AC108938.5, IDSP1, RP11-111F5.5, RPL23AP87, LINC00674, COX7BP2, ANKRD20A17P, ZC3H10, PKD1L3, OR7E47P, RP11-505K9.4, PRPF18, FAM238A, SEC22B,
AC016582.2, CCPG1, NKX6-2, CTD-2547E10.6, UBXN8, RP3-454G6.2, ZFP92, ZP3RP, RP11-343C2.7, NT5C1B, AC000095.12, RPL13P6, RP11-206L10.8, TEX12, ST13P5, AC005779.2, ANOS2P, RP11-23J9.7, FDPSP7, CD99P1, RP11-343C2.9, ATE1OSP, PGBD4P3, SYNJ2BP-COX16, GLUD1P6,
C16orf46, API5P2, RP11-369J21.13, RP11-475I24.9, RP11-403P17.5, RP11-795F19.5, RP5-1173I20.1, BMS1P7, SCAMP1, AC025263.3, RP11-84A14.6, FAM25A, HCG22, AC007389.1, SLC25A52, RP11-403I13.4, HNRNPA1P7, RP11-382B18.5, RP11-848G14.2, LRTM3, SPINK7, BMS1P21, XX-FW81066F1.2, HSFY2, MT1CP,
RPL23AP53, MT1DP, RPS21P4, BMS1P4, CALML3, TSSK1B, AC023908.1, RP11-15B24.3, AL365273.1, RP5-937E21.8, ST3GAL1P1, RP4-614O4.11, ASB15, AC007228.8, CTD-2285G11.1, RP11-212P7.1, RP11-128B16.5, ZNF969P, ZNF19, TRIM26BP, ZNF705EP, CCDC179, RP11-403I13.9, ADAM20P1, FAM91A3P,
PSPC1P1, RP11-157L3.6, BP-2171C21.2, AC010547.9, RP11-407P15.1, RP11-741G21.1, C1QTNF9B, FAM25BP, AC093642.5, PCBP2P1, RP13-210D15.4, CLCA4, CTD-2207L17.1, RNF2P1, PSMB3P2, RP11-25H11.1, CLCP1, GPR79P, MT1X, PPP1R2P2, UBE2L2, BMS1P2, RP11-73B2.6, LRRC77P, H3P4,
MIPEPP3, RP11-508N22.9, LILRA3, RPL23AP51, SCGB1A1, ADRB3, PFN1P3, RP11-342A23.1, ESRRAP2, FADS2B, MRPL35P2, MYLK4, MUC22, MED28P7, RPL23AP34, CLDN34, DEFB109D, CFAP99, RP11-605P22.1, AC018735.1, RP3-465N24.5, ZNF705A, SLC30A5, YTHDF3, GJA9,
RP11-453E17.3, MRPL35P3, HNRNPCP2, RP11-23J9.6, BP-2189O9.2, ULK4P2, IDI2, ANTXRLP1, SLC6A21P, SUGT1P3, SAA2-SAA4, HMGN2P28, CTD-2666L21.1, RP11-478C6.2, OR6M3P, RP11-611O2.3, RP11-98L12.2, RP1-283E3.4, AC092798.2, CTD-2313N18.7, AC010642.2, OR5AK2, IMPA1P1, GCSHP3, RP11-697N18.3,
RP11-6B6.3, ANKRD7, RP11-553K23.2, RP11-1221G12.2, AC004381.8, SIGLEC22P, RP11-303G3.6, RP11-346J10.2, PTCHD3P1, RP11-69H7.2, PPIEL, CH17-478G19.2, IFITM4P, CSNK2A3, AC092835.2, RBBP4P2, CTC-312O10.2, SVIL2P, RP11-100G15.12, AP002884.2, MRPS31P4, MYOT, PFN1P6, HNRNPA1P62, HMGN2P38,
PTMAP4, BMS1P3, RAB28P5, NUS1P2, GNRHR, DEFB109B, ABHD16A, FAM91A1, CTC-490E21.12, CCL27, GHRL, PPP1R2, GLUD1P3, AC213203.1, DPPA2P4, LMAN1L, PARGP1, OR5BK1P, HCG27, ADAD2, OR5AK1P, TRGV2, ENPP7P4, RP5-1065J22.4, LINC02881,
RP11-123K3.4, RP11-77K12.5, PDZK1P1, RP11-10G12.2, WASHC2FP, NFATC3, RP11-353N4.5, RP11-643G16.4, CHRNB2, C10orf143, SPTLC1P1, OFD1P6Y, LINC03124, GOLGA8M, AC018804.6, ACSM5P1, HMGN2P27, TRGV1, HAPSTR1, PFN1P4, RP11-885B4.2, CEP164P1, RSU1P3, RP4-777O23.3, RP11-96L14.7,
LA16C-306E5.2, AF011889.5, RP11-236F9.2, PCBP2, PZP2P, RP11-214K3.25, GS1-124K5.8, ABCB1, CTD-2574D22.6, AC243587.1, HMGN2P5, RP11-274B21.13, AC130709.1, OR2A1, SUGT1P1, YWHAEP7, RP11-307N16.6, AC010091.1, RP11-295H24.3, R3HDM2, VN1R34P, PPP1R2P1, RP11-322E11.6, TSTD3P, RP11-50E11.2,
OR2C3, ERICH6, MBL1P, RP11-702H23.2, POLDIP2, RP11-1036E20.7, EXO5, C5orf67, OR6E1P, RP11-574K11.31, PDXDC1, RP5-1099D15.1, AC073135.8, CICP6, RPL23AP52, KRT18P34, LIAT1, KIAA0040, CASP8AP2, RPS4XP16, WASHC2EP, PRSS51, VSTM2A, NBPF5P, SMIM2
